Lung V2 (HLCA)-ann Level 1-Epithelial
Homo sapiens, Enrichr library Azimuth 2023

Set type: marker genes of a cell type
Resource: https://azimuth.hubmapconsortium.org/

Genes (9):
- PIGR (polymeric immunoglobulin receptor)
- S100A14 (S100 calcium binding protein A14)
- MUC1 (mucin 1, cell surface associated)
- CXCL17 (C-X-C motif chemokine ligand 17)
- KRT8 (keratin 8)
- TACSTD2 (tumor associated calcium signal transducer 2)
- CYB5A (cytochrome b5 type A)
- KRT19 (keratin 19)
- ELF3 (E74 like ETS transcription factor 3)
